Organism: Homo sapiens
Source: miEAA, NPInter mature

microRNAs (38):
- hsa-miR-103a-2-5p
- hsa-miR-105-3p
- hsa-miR-1229-3p
- hsa-miR-1248
- hsa-miR-126-3p
- hsa-miR-1297
- hsa-miR-130b-3p
- hsa-miR-140-3p
- hsa-miR-1914-3p
- hsa-miR-194-5p
- hsa-miR-2115-3p
- hsa-miR-2116-3p
- hsa-miR-22-3p
- hsa-miR-26a-2-3p
- hsa-miR-26b-3p
- hsa-miR-27b-3p
- hsa-miR-302a-3p
- hsa-miR-3135a
- hsa-miR-3184-5p
- hsa-miR-3188
- hsa-miR-421
- hsa-miR-423-3p
- hsa-miR-4254
- hsa-miR-4308
- hsa-miR-4465
- hsa-miR-485-3p
- hsa-miR-544b
- hsa-miR-548d-3p
- hsa-miR-548o-3p
- hsa-miR-561-3p
- hsa-miR-570-3p
- hsa-miR-588
- hsa-miR-615-3p
- hsa-miR-656-3p
- hsa-miR-744-3p
- hsa-miR-877-3p
- hsa-miR-92a-2-5p
- hsa-miR-944

microRNA set: SRCAP
